TG(14:1(9Z)/20:3n6/22:6(4Z,7Z,10Z,13Z,16Z,19Z))
Homo sapiens, Harmonizome dataset HMDB Metabolites of Enzymes

Link: http://www.hmdb.ca/metabolites/HMDB48159
Set type: metabolite
Association: protein-metabolite associations by manual literature curation
Measurement: association by literature curation

Genes (34):
PNPLA4, CPT1A, APOB, PNLIPRP2, CPT2, PNPLA3, LIPG, MGLL, DGAT2, PNLIP, LIPF, LIPC, CETP, PNLIPRP1, APOC3, CES1, PLB1, DGAT1, MOGAT2, CPT1B, P4HB, LIPA, LIPE, CD36, APOA1,
LPL, CEL, APOE, MOGAT1, MTTP, APOA4, SLC27A1, MOGAT3, APOA5
